hyaluronan catabolic process
Rattus norvegicus, Gene Ontology annotations

The chemical reactions and pathways resulting in the breakdown of hyaluronan, the naturally occurring anionic form of hyaluronic acid. Hyaluronan is a type of non-sulfated glycosaminoglycan composed of the repeating disaccharide unit beta(1,4)-D-glucuronic acid-beta(1,3)-N-acetyl-D-glucosamine.

Identifier: GO:0030214
Synonyms: hyaluronan breakdown; hyaluronan catabolism; hyaluronan degradation
Parent terms: is a glycosaminoglycan catabolic process; is a hyaluronan metabolic process
Aspect: biological process
Evidence codes: IBA biological aspect of ancestor; IDA direct assay; IEA electronic annotation; ISO sequence orthology; ISS sequence or structural similarity

Genes annotated directly (9):
- Hyal4 (hyaluronidase 4): involved in, IBA
- Hyal1 (hyaluronidase 1): involved in, IBA; ISO
- Hyal5 (hyaluronoglucosaminidase 5): involved in, IBA
- Spam1 (sperm adhesion molecule 1): involved in, IBA
- Tgfb1 (transforming growth factor, beta 1): involved in, ISS; IEA; ISO
- Cemip (cell migration inducing hyaluronidase 1): involved in, ISS; IEA; ISO
- Gusb (glucuronidase, beta): acts upstream of or within, ISO | acts upstream of or within positive effect, IDA PMID:7354065 | involved in, IBA; IEA; ISO
- Hyal2 (hyaluronidase 2): involved in, IDA (occurs in renal cortex interstitium) PMID:19635555; IBA; ISO
- Hyal3 (hyaluronidase 3): involved in, IEA; ISS; IBA; ISO

Genes annotated directly: involved in, IEA; ISO (4):
- Fgf2 (fibroblast growth factor 2)
- Slc9a1 (solute carrier family 9 member A1)
- Hexb (hexosaminidase subunit beta)
- Cemip2 (cell migration inducing hyaluronidase 2)

Genes annotated directly: involved in, ISO (5):
Cd44, Hexa, Hmmr, Lyve1, Stab2
